negative regulation of insulin secretion
Homo sapiens, Gene Ontology annotations

Any process that stops, prevents, or reduces the frequency, rate or extent of the regulated release of insulin.

Identifier: GO:0046676
Synonyms: down regulation of insulin secretion; down-regulation of insulin secretion; downregulation of insulin secretion
Parent terms: is a negative regulation of protein secretion; is a regulation of insulin secretion; is a negative regulation of peptide hormone secretion
Regulates: negatively regulates insulin secretion
Child terms with annotated genes: negative regulation of insulin secretion involved in cellular response to glucose stimulus (8)
Aspect: biological process
Evidence codes: IBA biological aspect of ancestor; IDA direct assay; IEA electronic annotation; IMP mutant phenotype; ISS sequence or structural similarity; TAS traceable author statement

Genes annotated directly (17):
- ADRA2A (adrenoceptor alpha 2A): involved in, IMP PMID:10952463; TAS; IEA
- ADRA2C (adrenoceptor alpha 2C): involved in, TAS
- BMP8A (bone morphogenetic protein 8a): involved in, IDA PMID:22579288
- CCN3 (cellular communication network factor 3): involved in, ISS; IEA
- CHGA (chromogranin A): involved in, IBA
- FAM3D (FAM3 metabolism regulating signaling molecule D): involved in, IDA PMID:12160727
- FOXO1 (forkhead box O1): involved in, ISS; IEA
- INHBB (inhibin subunit beta B): involved in, ISS
- IRS1 (insulin receptor substrate 1): involved in, IDA PMID:15572028
- KCNB1 (potassium voltage-gated channel subfamily B member 1): involved in, ISS; IEA
- KCNJ11 (potassium inwardly rectifying channel subfamily J member 11): involved in, IMP PMID:8923010; IEA
- MIDN (midnolin): involved in, ISS PMID:24187134
- PRKN (parkin RBR E3 ubiquitin protein ligase): acts upstream of or within, IDA PMID:24187134
- PSMD9 (proteasome 26S subunit, non-ATPase 9): involved in, ISS PMID:16099819
- REST (RE1 silencing transcription factor): involved in, IMP PMID:20942606
- SIRT4 (sirtuin 4): involved in, IMP PMID:17715127
- SRRM3 (serine/arginine repetitive matrix 3): involved in, IMP PMID:36759540

Genes annotated directly: involved in, IEA (8):
- ABCC8 (ATP binding cassette subfamily C member 8)
- NPFF (neuropeptide FF-amide peptide precursor)
- MTNR1B (melatonin receptor 1B)
- HADH (hydroxyacyl-CoA dehydrogenase)
- DRD2 (dopamine receptor D2)
- PDE8B (phosphodiesterase 8B)
- GNAO1 (G protein subunit alpha o1)
- GNAZ (G protein subunit alpha z)

Further genes annotated to more specific terms (6):
EPHA5, JAGN1, KLF7, NMU, PIM3, UCP2
